positive regulation of gliogenesis
Mus musculus, miEAA, miRPathDB GO Biological process mature

microRNAs (2):
- mmu-miR-1948-3p
- mmu-miR-568
